TRUNK
Homo sapiens, Enrichr library TISSUES Experimental 2025

Set type: genes or proteins expressed in a tissue or cell type
Resource: https://tissues.jensenlab.org/Search

Genes (2001):
RPL22 RAB5B SLC38A10 FGF9 SMIM15 NRSN1 DCAF17 NPM2 KRT83 MAGED1 EPB41L5 VMO1 MTIF3 TMEM215 CPA5 SGCD NUPR1 TAS1R1 KCNJ2 CHRNA4 CALML6 CIB3 KARS1 GNPTG TOMM7
S1PR4 SPIDR TDRD12 SELENOF AAAS MFAP4 FAM221B TSHR H3C13 ARHGEF28 SHISA6 YIPF5 ZNF683 FZR1 CCHCR1 ST3GAL3 ZSCAN18 AK3 SLC10A1 EIF3F RTL4 WDR25 KNSTRN ZNF831 DMAC2L
POMP TENT2 ARHGEF38 TSPAN3 KCNA10 HLA-B BCL2L2 NR5A2 TPH2 LMOD1 TPO ABI2 NUCKS1 ETFRF1 ALDH9A1 CUTA CS SSR3 PHLDA2 EPC2 GMDS THRAP3 CLPS TRIM73 ABCA12
MRPS30 PCDHA4 CYRIA ETFDH ALDH3A1 HDAC7 RPS20 GRIK1 AJAP1 ZZZ3 RPL5 ERMARD CHST8 PDCD6IP ARAP1 RSF1 ARL2 ABCC2 KRTAP21-3 PFN1 PRDM8 BPNT2 DSCC1 RAPSN TMEM258
FMOD SIGLECL1 SURF4 CABP5 RPS13 NFX1 ABCD2 PSMD2 TMEM50A ZFX ABCG8 CCT7 FKBP3 MT1G SATB1 MRGPRD ACAD11 H1-4 ENDOD1 CHD4 DRC7 SRSF4 NELFCD NMT1 LPCAT2
DPH6 SRSF1 ABRA NTMT2 DCAF8L1 MYCBP PDE3B PPIB STK25 ISG20L2 SHMT1 OLFM2 HLA-DPA1 METTL23 TGFBR2 RIC3 PLK4 DRICH1 EPGN ZNF696 FAM186A SACS TCEA2 MKKS OR10Q1
HTR1D HTR4 ABCD4 RBP7 EEF2 POFUT1 ALG12 ROMO1 CIRBP FAM204A FMN2 ZFAND2A HAX1 ENAH WDR49 HSD17B12 UBA2 CA2 KDM1A PIGQ TUFM ABHD12B IL18R1 YPEL5 MRPL36
MEIS3 RASGEF1A OR13C3 LRFN2 SDC2 STARD6 ALG14 LRRC3B TRNT1 LAPTM4B ZNF207 PODNL1 NDFIP1 ANXA1 SERPINE1 H3-3B LTBR CCNT2 RPL7L1 SPATA31D1 PDE4DIP BIN3 RPS25 BEST3 LDOC1
OR2D3 OR8S1 IFT22 SAC3D1 PTBP3 KCNIP3 BHLHA9 KLK10 HLA-DRA CAPNS1 ZGRF1 ORMDL1 ARGLU1 TCEA1 JCHAIN NT5DC2 RPS23 RNF185 POLR2L SLC71A1 IL5RA EFNA2 TPM2 PCDHA6 FGGY
TIMM10 ATP6V0C CLDN8 RDH14 PRAG1 KIAA1549 P2RX2 LSMEM1 MSL1 IFITM3 MN1 SEC31A NR1H2 INTS12 CATSPERB NDUFB1 TGM5 SRP9 GABARAP GTF2A2 TMED9 KLHL13 CLVS2 GPR137 GPR139
ARIH2 LOC102724560 DEFB134 TBX19 DCC IFI30 TRIB1 RTN4R TMEM101 OTUD6A HNRNPU MT2A KRT38 PECR MARCHF2 FTL PFDN1 XRCC6 EDAR STK16 PALLD SLC25A27 CTSV PKP4 NUP210L
USP19 TALDO1 KPNA7 OR6N2 NOB1 SNRPN BEX4 RPS18 ZNF506 KLHL34 C1GALT1 SHROOM2 TSPAN32 SLC6A14 SEMA4B TNNC2 FAM9B RNASE9 CALHM3 TMEM126A CCDC82 ZSCAN20 KHNYN NDST3 ARRDC2
LIME1 EPOR TOM1 NXNL2 CGNL1 GLRX5 SORD LYZL4 NPNT WFDC1 ERP29 CD244 SPG7 MYOG SPIC GUCA1C RLN3 SGCE HNRNPA2B1 UCN3 GJC3 STAC RND2 SPDYE3 ZNF429
PTCH2 MSH4 LILRA5 SDHAF2 H3C7 PCSK7 TSPEAR GTF2H3 SMR3B ENSA NDUFB4 TDO2 PGBD1 ZACN EPHX1 SPMIP7 OR4C3 SNRPD3 MYPN TMEM74 RPL35 RPL29 ESPL1 GABRB1 UHMK1
GBA2 PABPC1 MLLT6 SPG21 EBF4 CD300LD COMMD6 RRP36 ATP5MC3 PLPP5 NEURL1 TMPPE TMEM216 ATP5MF NCAPH2 MANF GPR135 DCAF11 IRS4 MRPL10 SLC25A28 BEX5 IGSF3 SF3B2 SOWAHA
LYSMD3 TMEM9 CNOT11 GINM1 NLRP7 FOXE1 KCNH7 FGF3 GTF2IRD1 RBBP7 AGA LRTM1 HMX2 CBLL1 MED24 ZAR1L COQ7 PSMB7 SLX9 PRSS55 MIF4GD TMEM150B SMN2 LAMP5 ZNF664
CELSR3 ARHGEF33 RPS16 GABRA4 HSPA1B SSR2 SMNDC1 TSEN34 GTF2H2C MAGEA11 WASHC5 MYH11 SLC22A13 SKA1 SLC25A37 KCNQ3 KRT5 PCDHB11 RXRG UFC1 TMBIM1 CABP1 HIGD1A GNL2 CPSF2
KLHL31 PRDX1 MOK TXNL4A PTMS BHLHE23 ANXA5 CTSA DCN THAP5 ENTPD8 SERF2 CCDC70 AIG1 COQ6 CCDC172 SEC22C AGAP2 POLK EIF4A3 PCGF2 TROAP SHISA2 XK TTC12
NUMA1 INHBA DKK4 TMUB2 SMYD3 KIF25 DES SEC11A DTNB DYNLT1 TMEM123 STAU1 HDDC3 SNURF CNDP2 COL8A1 RNF121 VSTM2L SSMEM1 AQP11 P2RY4 PAICS CAPN6 LRRC26 CRH
PSMA6 NRIP3 NEDD8 GNB2 GLYR1 CMKLR2 COA3 GJD4 TAAR1 OTP NPIPA9 PLA2G5 ITGA1 TNFSF8 ARPP21 NR4A1 JKAMP ERFE KMT2C KMT5A APMAP SIAE MRPL1 TMEM203 PTGR2
CCR9 FSD2 NWD1 DAXX KEL TPI1 SCN2B HSP90B1 GCSAML PCBP3 ACAD10 LCOR LRPAP1 PHF12 FBXL5 NKPD1 IGFBP4 SEC11C MYO1H LDHAL6A DPH7 PADI3 PSME2 GMPR2 TNPO1
ORMDL3 IFI27L2 TSPAN1 KLKB1 TCERG1L CD1C RPL6 LMAN1 TMEM167A NAA38 AP1G1 CDC73 IPO11 ABCB5 RCC2 NONO ARID1B KANSL2 FIGN ARL4A RPSA TAX1BP1 SFTPA2 AKR1B1 GATA4
MCIDAS TMEM59 LDLRAD2 PLK5 HOXA6 MTFR1L GPR31 SETMAR THEM5 EPCAM TMBIM6 GMPPB UPF1 MPP7 TMC7 HSPA1A HNRNPL OR7C2 NKX6-3 CCDC15 H2AP ASAH1 FAM78B CEACAM4 CCDC93
RAB12 PRDM14 ZNF660 LYPLAL1 HBA2 TTLL6 TG DYNLL1 MFSD11 GAS2L3 CCDC150 HNRNPH2 STK33 PIF1 FAM209A MRPS22 OR4X2 NDUFA5 NPIPA5 KLHL24 F13A1 IL10 AADACL4 P4HB NARS2
NDUFA3 BCCIP ARAF G6PC1 TRIM49C ATP9B PDZRN3 SLC17A3 APOL5 AP2S1 CMTM2 HNRNPA3 SEM1 MORN5 LYZ GCSH PFN3 SPRY3 EPB41 DNASE1L1 EMX1 POLD4 TVP23A CPNE7 ATPAF2
DDO TRIR KMT2E SPDYC CENPE ACSL4 LRRC55 VASP ALG8 EGR1 ABRACL SDR39U1 SKP1 MSI1 LLPH FMO3 CCDC39 UBE2U XAF1 CTNNAL1 ZMAT1 RBFOX1 NLK PTTG1IP SPOUT1
TRAPPC1 FAM131B ALKBH5 SIM2 GABRA3 RPA3 PEBP4 NIM1K TENT5D UQCC1 LOXHD1 CD200 TLE4 LZTS2 VPS52 HNRNPA1 RAB36 MTCH1 CLIC1 SYMPK NFE2L1 TRAF3IP2 DEFB115 ASB5 NNT
RNF148 ITGB1 FAM216B CD164 TEDC2 PDCD1LG2 FAM180A ZNF589 KRTAP8-1 ANGPTL1 RPL27 CACNA1E UBE2D3 ZP2 SAMD7 SRRM1 GOLGB1 SORBS2 HTN3 UQCRB FASTKD4 CCNB1IP1 CINP VIPR2 LHX1
ZNF280A CLDND2 CASR RRM2 DCDC2C NOD2 SYS1 AMDHD1 TMEM35B SLC14A2 SLC44A1 PNRC2 RPP21 CITED2 NDUFA13 ANKMY2 ADI1 POGZ UCHL5 RHOBTB3 TMEM167B ZIC3 SPA17 SGSM3 MYO3B
HLA-E STEAP4 ARFGAP2 OSTM1 EFCAB3 ANAPC16 RUVBL2 COL13A1 LMNA MMP12 CASP5 RSRP1 NF1 ARHGAP40 ADAMTSL5 GSE1 SLC10A3 LTB4R2 HEXB NPS SNX13 OXER1 BRPF3 OTOS MROH9
PPP1R21 PPP1R15B GBA1 SNX9 MTA2 ATP5F1D ST6GALNAC6 MPPE1 OCIAD1 MEOX1 RNASE11 CRHR2 SDAD1 BMP3 CLIC3 SF3B6 CES5A LHFPL3 NACA GOLIM4 RPN2 MCCC2 DDIAS VPS54 MTUS2
ATP5IF1 CCDC182 TAL2 HTRA1 NDRG1 TIFA DEFB131A MCRS1 NDUFAF2 PRR33 HMGN2 MTRES1 RAMP2 CKM RFT1 SELENOM OR14K1 SLC4A5 LRIT2 DUSP13A HLA-DQA2 NAP1L1 H1-0 DUS1L ZFHX4
SLC25A29 NPSR1 SLC52A1 FIBIN XKRX GLB1L2 ATF6B OAT COXFA4L2 SPCS2 PSMB3 HSD17B10 TRPM6 DACH2 WDR59 NPM1 UQCRC1 ITGB8 TREML2 ACSM4 RIIAD1 FKBP1C COA5 TUBGCP6 GALNT12
AMY2B OR2M4 CARD8 TIMM50 DPAGT1 TMEM225 TIMM10B CAV3 HSBP1 TRIM72 RNF4 KIAA0319 TRAP1 NMD3 ESRP2 JMJD8 UNC93A SPINK7 HHEX GFM1 HNRNPK YTHDF1 COL22A1 ASPM RNF19A
MRS2 SNAPC3 TSACC TMED4 MRNIP PAXX PVALB FST FLT3 H3-4 WDR83OS COMMD1 NOTO H1-3 FNIP1 COX7A1 SRSF11 ABCB8 TET1 CRTAM CTSL PRKAA1 LETMD1 RAET1E PCCA
SPX HEATR9 CCDC32 LRFN4 UCP3 ARGFX FOXP4 RSBN1L QRFPR H1-1 EIF3K CRELD2 DPPA2 ETFB DAPK2 AKR1C4 RPL26 PLAAT5 SLC8A1 PURG INTS8 PLPP1 CMTM6 FAU FAM124A
CCDC159 BET1L MICAL3 LOC400499 BMPER SORT1 CAV2 YKT6 TAF9B MSX2 ARL11 GGN HLA-C TPT1 KLHL36 RPL3 BRCA2 RPL37A ARFIP2 LCN12 HOXA4 PARK7 TP53TG3F PDK4 GPR137C
CCDC92 LARP6 ACBD6 SUPT7L NEUROG2 DNM1L CREG1 PLAAT2 ALLC GPR82 COX6C ANXA7 KIAA2012 MANBAL GIT2 THSD7B LGI1 VCP ADAD1 ZNF254 NPY4R2 SEMA3D TMEM144 GZMM SGPP2
LIPK SCPEP1 ARHGAP12 VEZT B9D1 NXF1 VIM TMEM98 SGO1 GAL3ST4 ACSF2 PVRIG CDIPT RHBDL1 PEX19 SEC62 DPYSL4 UBR5 TFCP2L1 PIWIL3 INPP5J APLP2 FXYD4 TIPRL SCOC
DEFA3 NHSL3 PARVA SLCO3A1 RALGPS1 CYSTM1 NDUFB10 FKBP5 DNAH10 GARIN6 SLC27A3 FOXS1 COL19A1 RYR3 KRT40 KANK4 ATP5PB HNF4G PPP3R2 TKT CALHM6 CD59 HAL ATP5PF TNFSF18
GTF2H2 ARL6IP4 CHGA RPS27 MYF5 SGTA RHOBTB2 SLITRK6 SRSF9 HCRT FSIP2 VDAC2 SLC4A9 RPL35A CCDC160 DUSP4 TMEM244 ENO1 COX4I1 SLC35F4 POTEM VPS26C SRGN ARRDC4 WFDC8
IRX6 EMB MAP7D2 UGP2 VPS35 LRRC47 SUOX ADAM29 SCNN1D IFT52 DERL1 HNRNPC SERF1A HDAC11 SERINC2 KRT37 CKAP4 COL4A3 DEFB121 GLT8D2 CBY1 SPATA13 EN1 DBNL FBXO25
C1QL2 PRMT8 WNT2 TIGD3 COPS7B LOC100288966 EIF1 HACD3 URI1 PTPRG SCGB2A2 MRPL34 NEMF BDKRB1 PEBP1 CRYBG3 DAD1 RPL14 TMEM38B AIMP2 VWA2 ZNF528 CABP7 SH2B1 ATP7B
MDH2 SLC26A7 LRRC75B ZCCHC17 CSF2RB NIPBL PRDX2 BLM SUN2 GSG1L TM4SF18 PDSS2 DAPK3 CCDC9B HMGN5 ERMP1 ZNF454 RORC CD63 FGF5 AGPAT1 ZYX ESD TRA2B CYP4Z1
SLC6A5 PDZRN4 PHKG2 ALDH3B2 AUP1 RNLS COX6B1 MAP4K4 GSR H2AJ RFPL4A KCNJ16 TRO SWI5 UGGT1 ZFP62 KIAA1217 EYA2 PPEF1 PSMB9 COXFA4 SMAD9 KCNJ6 RAB23 PLIN1
GTF3C6 BRD2 DDB1 CRABP1 PCIF1 DEK GSTO1 NME2 MRPL23 ATP5MK PRLHR TMIGD1 ITPRID1 GANAB STX18 CCDC88B PLP1 LCT ADGRL4 ABHD17A PABPC1L ZNF185 GSC2 PPP1R8 HIGD2A
TCEA3 TMEM69 FAM174B PGAM4 TMEM135 CAMTA2 SCN1A PCYT1A CNTF H2AC20 CASTOR2 SAXO1 AFAP1L2 SLC33A1 DGKI GTF2I ZNF740 ZCRB1 OR10A5 KRTCAP2 STX7 PCDHB1 PADI2 USF2 KHDC3L
ZNF493 PEX13 LAMTOR1 NARS1 OSTC EPC1 VEGFD KRT7 AVPR2 SUMO1 ITGAV SAMD12 ATP6V1C1 POTEB3 PRP4K ZNF146 MGAT5B MOV10 ALYREF DHRS7B NKX3-2 ENTHD1 TPCN1 CADPS GTF3A
PSMB6 DEPDC7 BDH1 TFDP2 STAMBPL1 FBXO38 BMP8A RPS27L TMEM212 TCTN1 COA6 C1QL3 TMEM54 ZNF558 PRKAB1 MYOM3 CNBP GTPBP2 EIF4E3 ZNF638 TOR1A KRT16 IFT88 FBXL13 GLTP
MYH13 FOXD3 PARD6A ADGRG3 AFF2 ENHO DDIT4 ROPN1B CCDC27 IL1A CD300A EFCAB11 KIF23 SLC16A2 DHRS7 NDUFC1 FGFBP2 RPL37 TREM1 CALM2 MORN2 MARCHF10 OTUB1 CPQ KCNE5
EPS8L2 SCARB2 ANKRD33B PABIR2 NPY5R RNF17 PTPRJ TSC22D1 CISD2 GABRA2 CCDC141 BMP2 OR2AK2 EPM2AIP1 C1QTNF2 DAZAP2 ZDHHC20 IFITM2 VOPP1 RALGAPA2 SCTR ZNF474 CST9 LRRC31 COX7A2L
SH2D4B NTMT1 S100A13 CALR PPIE PLD4 SYT6 IZUMO3 MSRB3 PNKP MBD5 BPIFB6 MTA3 TAPT1 SLC25A38 PHEX LAYN TSPAN5 SF3B5 WDR82 MRAP DEAF1 EIF4H KIF14 ANKRD34C
APH1A AMZ1 ADIG OR4K1 ATP2A1 RTP5 EIF3CL COL20A1 MRFAP1 CSNK2B KCTD2 CDK16 SLC30A2 NFE2L2 YME1L1 MATK AURKC MRPL43 ANKRD13A GLI2 ANHX PLK2 ALG13 FBXL2 PPP2R1A
CMC1 TRPM1 ADGRF4 ADGRE3 SYCP2L SLC66A3 ODAD1 FAM120AOS RPN1 VPS29 FBXO22 CRLS1 ARSD GPR137B CLASP2 RPL31 SRP14 ACSS3 DQX1 PCYT1B CCL28 BLOC1S2 EME1 RGL2 CCDC184
NPIPA8 PSTPIP2 SIGLEC8 AXDND1 LANCL3 WDR45 HLA-A DNALI1 ETV1 AGMO BARHL1 MC5R POT1 TBC1D15 USP44 CYP2W1 ADGRG5 ZFAND5 NR2C1 SET TMEM156 STARD3 LRRC52 TMPRSS11B KRTAP24-1
SYT5 CNTN6 IFI35 CT83 MCRIP1 LAMTOR5 EEF1D MGMT SRBD1 CHCHD2 NUMB CDC42EP3 H2AC11 IAH1 KRT4 OR8U3 EPHX3 FYTTD1 SARAF PRAME YPEL4 SMARCAD1 WDR46 MCF2 EIF4EBP3
KCNG1 H2AC21 MARK2 MPC2 APOBEC3A_B CADM2 LRRC73 TCEAL4 HHATL BACE2 BARHL2 HSPA5 FAM50A PRLR ETV5 SMIM20 RAN LHX6 CACNA2D1 ANP32B HDGF P4HTM ELP2 NDUFS5 GARIN5B
KSR1 RNF214 POTEC AGRP RAB4B POTEG AP3M1 USP3 PPT1 NODAL AHCY PCBP1 AIM2 CCND3 NHLH1 YBX1 DISP3 NLRP13 PSPC1 MACROH2A1 DRD1 SPEF1 BMPR2 RSRC1 RBMX
WNT7B NAXE VPS13D CITED4 TTLL3 COX6A1 TAF1C SPINT2 OTOP3 PDE8B MCHR1 SNX32 ALOXE3 ISOC2 CALML5 SYNPO2L APH1B BEND7 OTUD7A CHMP2A NHERF2 ASPDH CALCB CIAO2B MCCD1
TTC9C MRPL52 ZNF541 ITM2C ANXA8L1 PMFBP1 NADK2 SELENOH EIF4A2 EDN3 AKT2 ZNF397 NAALAD2 HAO2 TNFRSF1A S100Z CD9 ZNF80 TLE5 ATP5F1A TAGLN2 CHRNA10 CELF1 TRIM67 TRPM5
LENEP ADGRG4 B3GNT9 TMEM26 SLC17A2 RAI2 ARF4 TERB2 UTS2B LRP11 RNF20 PCSK6 CRTC3 CLN3 FCGBP CENPI EFCAB12 RPS19 N4BP3 GJA4 NOX4 KLF13 TLR9 SENP7 CLCC1
NPY2R PHC3 SRPX2 APEX1 CFHR5 TP53I13 ACTR10 CDC42BPB RTP3 TTBK1 SYPL1 HECW1 TOM1L2 JAGN1 SUPT20H PSME3 LRIT3 POLE4 KLHL6 INSC CERT1 DLX2 EXTL1 CLPSL2 MUC15
CPSF1 BEGAIN PRH2 SRRM2 POLR2F FAM133A HSDL1 GTF3C5 PHF2 OR51T1 CPSF4L UBE2W RPS7 KLHL27 WT1 CLDN12 SPRR1B TMEM14B IMPDH2 CAVIN1 ZSWIM9 PREB ATP11A CORO6 DEDD
SMUG1 SLBP HES3 GSTK1 RIMKLB TBC1D13 ZMAT4 MED25 TCF25 EPAS1 CWC22 PRG2 BEX3 NUDT14 MSL2 RPL10L INSRR RRAGB HNRNPLL NKX2-1 COQ10B PEAK3 NAA35 DENND3 SDSL
RPL23 EVX2 EFCAB10 LARP4B TSPAN9 APOD TBR1 ARL15 SLC22A24 CFAP157 DHX38 HDHD2 ANO1 MRAS FUS DNA2 CTC1 AIFM1 TESMIN FGL1 POTEH CALM3 NFIX FBXL18 LHPP
FJX1 SAT2 KCNG2 TDRP TMEM256 DYNLL2 ZNF761 DDR1 OVOL3 DOCK6 PPEF2 MYO1A GPAA1 PARP3 FOS NPIPA2 MAGEB17 DHRS9 SCGB2B2 ASTL FKBP11 SCN9A ATP6AP1 LAMTOR4 H2AC1
CPM ATF6 NUP160 TMSB10 INTS14 USH1G TTC19 PFKM PCDHB12 MDM2 TXNDC5 OR52I2 IFNB1 TNIP3 ATP1B1 FEM1B RAMP3 YWHAZ DNAJC3 RRAGA ITIH3 HBG2 NAA50 SNAP47 UQCRFS1
ARV1 YIF1A CES1 ATP6V0E1 USP54 CHN1 CCKBR ACHE STMN4 FRAS1 RNF213 RBM39 SERPINB1 HNRNPM RSPH10B PIP5K1B PKNOX2 CES2 ZNF296 HEMK1 TRIP13 CYFIP1 RTP4 ARL16 PPIL1
NEUROD4 KXD1 STAM2 RAD21 MS4A14 CHRNA5 RPS17 ZNF561 GPR3 CNBD2 H2AC12 MLEC SLC51B KLHL33 RPL23A ILF2 TM2D3 HOXB9 VPS8 DBI APPBP2 NLRP12 SSC5D PROKR2 CCNG1
NDUFAF3 PHF21A HLF DLGAP5 ERCC3 NUDT5 FXYD5 CRACR2A DDIT4L HCAR2 KBTBD8 MSX1 FBL CTDSP1 TIPARP GLO1 TSNAXIP1 CSDC2 CDC42SE1 SSNA1 BUB1 ZFR2 COPRS COX5A PCDH8
PLXNA3 FAM3C TMSB4X DYM PRKD3 ARL14EP ASIC2 GPR173 GALNT10 ZNF626 TP53AIP1 CARD14 UCN MEIOB SRSF2 RFPL4AL1 JPH3 CXCR4 TSC22D3 PEF1 SERPINB6 SLC16A14 IGFL2 SERTAD3 PRR13
PDZD9 RB1CC1 KRTAP23-1 BICC1 GIMAP1-GIMAP5 TM4SF5 PDGFRL TMEM132C COX5B FHIP1A DBX1 ZBED11 JTB NME6 KASH5 RTP2 PRKACG FRK MT1X SHISA7 PACSIN2 RSPO1 PLIN3 FBRSL1 HMGB1
DNAJB1 RAP1B FFAR4 TNNI2 ARPC1A GALNT8 COL10A1 SGSM1 CCL25 ZNF695 TOMM20 ERH CDH12 LHFPL6 DACT2 ARF3 PXT1 DTWD1 LRRC15 TBCA PHF23 TP53INP2 HSF1 SLC15A5 GFAP
FIS1 TCP11X2 KCNMB1 RAB24 HOXA9 NME4 HIBADH CDHR4 BIRC7 STK26 EXOSC10 UBE2H TLX3 CHCHD6 PCSK1 RPS15 DDX39B STRN3 C2CD4B CBR3 GLT6D1 CARS1 SLC25A39 HS3ST5 SYT10
SLC44A2 OTOP1 COL9A3 SAXO5 WEE2 SCD ASF1A AQP6 UBQLNL SLC41A1 WBP1L SLC17A4 NDUFV2 MORF4L2 PRMT7 MDC1 IFT20 PHACTR3 SNRPB TWIST1 H2AC14 UTS2 RNF222 TCN2 GTF2IRD2B
TUSC3 TMEM164 OVCH1 DNAJC13 FKBP10 IGFALS SELENOW TMEM52B OXSR1 RPRD1A ACO2 KDM4E TINAG KTN1 MXRA8 CANX CTNNA3 RPS8 RTRAF NLRC4 GOLGA7B IDH3A BEND4 DMTF1 MACO1
TSPAN18 FCRL3 CCT3 NOBOX OR4N4 TEAD1 ANKRD34B WDR88 REPIN1 PLA2G10 ATP5F1C FABP4 TNFSF15 CTXN1 NINJ1 XRN2 IL23A SLC22A3 COMMD3 FRMPD1 EHMT1 DEFB116 PPWD1 HHIP FAN1
GPR19 HOXC8 SERBP1 DCHS2 LHX2 LMNTD1 ANKRD12 TMC5 KCNJ10 RPS29 CALCR CACNG1 ARMC10 OR6B1 UBA3 ARCN1 ZNF880 FITM1 METTL21C H2AC7 ASTN2 RSPH14 SOCS1 MXD4 KLHL5
NCOA5 PHAX NDUFAF6 RABGGTA WAPL C4A SMTNL1 CCNK NIPAL3 PCOLCE HSFX2 PDIK1L KRT86 CYP2S1 SRRM3 CPXM1 RAB41 HOXC5 RAD9B IGSF22 RING1 HARS1 RETSAT PDZD8 RPS14
ECHS1 MAP3K1 PTPN21 ADAMTS20 MOAP1 ACOT6 LKAAEAR1 PIGF STATH CHODL GRPEL1 ESM1 MGST3 MRRF SH3BGRL3 EFHC1 GPALPP1 MAPT IL13RA1 LIN28A TMEM41B ZBTB35 KIF21B TOGARAM2 PRRG3
HINT2
